Cul3-RING ubiquitin ligase complex
Xenopus laevis, Gene Ontology annotations

A ubiquitin ligase complex in which a cullin from the Cul3 subfamily and a RING domain protein form the catalytic core; substrate specificity is conferred by a BTB-domain-containing protein.

Identifier: GO:0031463
Synonyms: BC3B complex; BCR3 complex; CDL3 complex; CRL3 complex; cullin-RING ligase 3
Parent terms: is a cullin-RING ubiquitin ligase complex
Aspect: cellular component
Evidence codes: IEA electronic annotation; ISS sequence or structural similarity

Genes annotated directly (2):
- klhl20.L (kelch like family member 20 L homeolog): part of, ISS; IEA
- klhl25.L (kelch like family member 25 L homeolog): part of, ISS; IEA

Genes annotated directly: part of, IEA (9):
- enc1.L (ectodermal-neural cortex 1 (with BTB domain) L homeolog)
- enc1.S (ectodermal-neural cortex 1 (with BTB domain) S homeolog)
- klhl13.L (kelch like family member 13 L homeolog)
- klhl13.S (kelch like family member 13 S homeolog)
- klhl15.L (kelch like family member 15 L homeolog)
- klhl20.S (kelch like family member 20 S homeolog)
- klhl22.L (kelch like family member 22 L homeolog)
- klhl22.S (kelch like family member 22 S homeolog)
- klhl25.S (kelch like family member 25 S homeolog)

Genes annotated directly: part of, ISS (11):
- arih1.L (ariadne RBR E3 ubiquitin protein ligase 1 L homeolog)
- cul3.L (cullin 3 L homeolog)
- cul3.S (cullin 3 S homeolog)
- klhl12.L (kelch like family member 12 L homeolog)
- klhl21.L (kelch like family member 21 L homeolog)
- klhl40.S (kelch like family member 40 S homeolog)
- pef1.L (penta-EF-hand domain containing 1 L homeolog)
- spop.L (speckle type POZ protein L homeolog)
- spop.S (speckle type POZ protein S homeolog)
- spopl.L (speckle type POZ protein like L homeolog)
- tnfaip1.L (TNF alpha induced protein 1 L homeolog)
